Sphingosinicella microcystinivorans: curated Gene Ontology annotations
Source: UniProt-GOA
Evidence codes: ISS sequence or structural similarity

periplasmic space (cellular component, GO:0042597)
- A0MTQ2 (Beta-peptidyl aminopeptidase BapA): located in, ISS
